Relations of Homo sapiens OTUD3 in curated interaction databases, through Pathway Commons

OTUD3 interacts with ACTN4 (BioGRID) [PMID 34380780]; ASXL2 (BioGRID) [PMID 33995658]; AURKA (BioGRID) [PMID 33669244]; BGLT3 (BioGRID) [PMID 33543443]; BHLHE22 (BioGRID) [PMID 35675826]; DHX9 (BioGRID) [PMID 31266968]; FLII (BioGRID) [PMID 34060252]; FOXA2 (BioGRID) [PMID 35675826]; FOXN1 (BioGRID) [PMID 35675826]; GNA11 (BioGRID) [PMID 33961781]; GNA13 (BioGRID) [PMID 33961781]; GNAT3 (BioGRID) [PMID 33961781]; GNB2 (BioGRID) [PMID 33961781]; GNG10 (BioGRID) [PMID 33961781]; HNF1B (BioGRID) [PMID 35675826]; HOXB8 (BioGRID) [PMID 35675826]; HRAS (BioGRID) [PMID 33961781]; HSD17B14 (IntAct/BioGRID) [PMID 32296183]; HSPA5 (BioGRID) [PMID 31266968]; IREB2 (BioGRID) [PMID 35490179]; IRS4 (BioGRID) [PMID 31266968]; ITFG2 (BioGRID) [PMID 33961781]; KAT6A (BioGRID) [PMID 33995658]; KBTBD7 (BioGRID) [PMID 33961781]; KPRP (BioGRID) [PMID 33961781].
OTUD3 interacts with KPTN (BioGRID) [PMID 33961781]; MIB1 (BioGRID) [PMID 33961781]; MLF1 (BioGRID) [PMID 33961781]; MTA2 (BioGRID) [PMID 31266968]; MYH9 (BioGRID) [PMID 31266968]; NCL (BioGRID) [PMID 31266968]; OTUD4 (BioGRID) [PMID 31266968]; PLS1 (BioGRID) [PMID 33961781]; PPARD (BioGRID) [PMID 35675826]; PTEN (IntAct/DIP/BioGRID) [PMID 26280536, 33543443]; RP2 (BioGRID) [PMID 33961781]; SIX3 (BioGRID) [PMID 35675826]; SRSF5 (BioGRID) [PMID 31266968]; STUB1 (BioGRID) [PMID 32483383]; TP53 (BioGRID) [PMID 32571254]; TRIM25 (BioGRID) [PMID 29117863, 31266968]; UBC (BioGRID) [PMID 23827681, 27066941, 29576527, 34129829]; UBE2L3 (BioGRID) [PMID 23563141]; YBX1 (BioGRID) [PMID 31266968]; ZFP36 (BioGRID) [PMID 34853315]; ZNF268 (BioGRID) [PMID 33961781]; ZRANB1 (BioGRID) [PMID 35944360].